Gene list: negative regulation of macromolecule metabolic process
Species: Homo sapiens
Database: Harmonizome dataset GO Biological Process Annotations 2015
Description: Any process that decreases the frequency, rate or extent of the chemical reactions and pathways involving macromolecules, any molecule of high relative molecular mass, the structure of which essentially comprises the multiple repetition of units derived, actually or conceptually, from molecules of low relative molecular mass. (Gene Ontology, GO_0010605)
Link: http://amigo.geneontology.org/amigo/term/GO:0010605
Set type: biological process

Genes (1878):
A2M AATF ABCA7 ABL1 ACD ACER2 ACVR1B ACVRL1 ADAR ADARB1 ADIPOQ ADRA1B AEBP1 AEBP2 AGAP2 AGO1 AGO2 AGO3 AGO4 AGT AHR AHRR AHSG AIDA AIF1
AJUBA AKIRIN2 AKT1 AKT1S1 ALX1 AMBP ANAPC1 ANAPC10 ANAPC11 ANAPC2 ANAPC4 ANAPC5 ANAPC7 ANG ANGPT1 ANKRD1 ANKRD2 ANKRD33 ANOS1 ANXA2 ANXA7 AP1AR AP2A1 APBB1 APC
APCS APEX1 APLP2 APOBEC3F APOBEC3G APOBEC3H APOD APOE APOM APP AQP1 AR ARHGAP35 ARID1A ARID4A ARID4B ARID5A ARID5B ARRB1 ARRB2 ARX ASB1 ASCL1 ASCL2 ASXL1
ASXL2 ASZ1 ATF3 ATF5 ATF7IP ATG14 ATG5 ATG7 ATM ATN1 ATP2B4 ATP8B1 ATR ATRAID ATRX ATXN1 ATXN1L ATXN2 AURKB AVP AXIN1 AZIN1 AZIN2 BACE2 BACH1
BACH2 BAG4 BAG5 BAG6 BAHD1 BAK1 BANK1 BANP BARD1 BARX2 BASP1 BATF3 BAX BAZ2A BBS2 BBS4 BCDIN3D BCL11A BCL2L12 BCL3 BCL6 BCL6B BCL7A BCLAF1 BCOR
BDKRB1 BDKRB2 BEND6 BHLHE22 BHLHE40 BHLHE41 BIRC2 BIRC3 BIRC5 BIRC6 BIRC7 BIRC8 BLM BMAL1 BMP2 BMP4 BMP7 BMPR2 BPTF BRCA1 BRCA2 BRD7 BRMS1 BRMS1L BST2
BTAF1 BTG2 BTRC BUB1 BUB1B BUB3 C1D C1QBP C3 C4BPA C4BPB C5 CACTIN CALCA CALR CAMK2N1 CAMK2N2 CAPN3 CAPRIN1 CAPRIN2 CARD16 CARD17P CARD18 CASP3 CASP8AP2
CAST CAV1 CAV3 CBFA2T2 CBFA2T3 CBLC CBX1 CBX2 CBX3 CBX4 CBX5 CBX6 CBX7 CBX8 CBY1 CC2D1A CC2D1B CCAR2 CCDC85B CCL3 CCL5 CCN2 CCNB1 CCND1 CCNH
CCNT1 CCR1 CD109 CD27 CD276 CD300A CD34 CD36 CD38 CD44 CD46 CD55 CD59 CDAN1 CDC16 CDC20 CDC23 CDC26 CDC27 CDC42 CDC6 CDC73 CDK5 CDK5R1 CDK5RAP1
CDK5RAP3 CDK7 CDK9 CDKN1A CDKN1B CDKN1C CDKN2A CDKN2B CDKN2C CDKN2D CDX2 CDX4 CDYL CEBPA CEBPB CELA1 CELF1 CELF4 CENPF CEP43 CERS1 CGGBP1 CHAC1 CHCHD3 CHD8
CHEK1 CHEK2 CHMP1A CHORDC1 CHP1 CIART CIB1 CIC CIITA CIPC CIRBP CIRSR CISH CITED1 CITED2 CLN3 CLN8 CLOCK CLTC CLU CNKSR3 CNOT1 CNOT10 CNOT11 CNOT2
CNOT3 CNOT6 CNOT6L CNOT7 CNOT8 CNOT9 CNPY2 COL28A1 COL4A3 COL6A3 COL7A1 COMMD7 COPS2 CPAMD8 CPB2 CPEB1 CPEB2 CPEB3 CR1 CRB2 CREB1 CREBBP CREBZF CREG1 CREM
CRH CRIM1 CRIPAK CRTAP CRY1 CRY2 CRYAB CRYM CSNK2A1 CSNK2A2 CST1 CST11 CST2 CST3 CST4 CST5 CST6 CST7 CST8 CST9 CST9L CSTA CSTB CSTL1 CTBP1
CTBP2 CTCF CTDSP1 CTDSP2 CTDSPL CTNNB1 CTNNBIP1 CTR9 CUX1 CUX2 DAB2 DAB2IP DACH1 DACT1 DAP DAPK1 DAPK3 DAXX DBNDD2 DCAF1 DDIT3 DDIT4 DDX20 DDX3X DDX5
DDX54 DEAF1 DEDD DEDD2 DEPDC1 DEPTOR DFFA DHCR24 DHX34 DICER1 DIP2A DKK1 DKK3 DLG4 DLL4 DLX1 DLX2 DLX4 DMAP1 DMBX1 DMD DMRT1 DMTN DNAJA1 DNAJA3
DNAJB5 DNAJB6 DNAJC1 DNAJC10 DNAJC17 DNAJC2 DNAJC3 DNMT1 DNMT3A DNMT3B DNMT3L DOT1L DPEP1 DPPA3 DR1 DRAP1 DRD3 DUS2 DUSP1 DUSP10 DUSP14 DUSP16 DUSP18 DUSP19 DUSP2
DUSP21 DUSP22 DUSP26 DUSP3 DUSP4 DUSP5 DUSP6 DUSP7 DUSP8 DUSP9 DVL1 E2F1 E2F6 E2F7 E2F8 E4F1 EAPP ECM1 EDN1 EDNRB EED EFNA1 EGFR EGR1 EHMT1
EHMT2 EID1 EID2 EIF2AK1 EIF2AK2 EIF2AK3 EIF2AK4 EIF2B1 EIF2B3 EIF2B4 EIF2B5 EIF3E EIF4A2 EIF4A3 EIF4E2 EIF4EBP1 EIF4EBP2 EIF4EBP3 ELANE ELF3 ELK3 ELK4 EN1 ENC1 ENG
ENO1 ENPP1 ENPP7 EOMES EP300 EPC1 EPHA1 EPRS1 ERCC1 ERCC2 ERCC3 ERCC4 EREG ERF ERI1 ERN2 ERP29 ERRFI1 ESR1 ESR2 ESRRA ESX1 ETS2 ETV3 ETV6
ETV7 EZH1 EZH2 F2 FABP1 FABP4 FASLG FBXO43 FBXO5 FBXO7 FBXW11 FBXW7 FCN3 FERD3L FETUB FEV FEZF1 FEZF2 FGF19 FGF9 FGFR1 FGFR2 FGFR3 FHIT FHL2
FKBP1A FKBP6 FLCN FLNA FLOT2 FMN2 FMR1 FNIP1 FNIP2 FOSB FOXA1 FOXA2 FOXC2 FOXD1 FOXD3 FOXE1 FOXF1 FOXF2 FOXG1 FOXH1 FOXJ1 FOXK1 FOXL2 FOXM1 FOXN3
FOXO1 FOXO3 FOXP1 FOXP2 FOXP3 FOXP4 FOXS1 FST FURIN FXR1 FXR2 FYN FZD1 FZD8 FZR1 G6PD GABARAPL2 GABPA GADD45A GADD45B GADD45G GAPDH GAS1 GAS6 GATA1
GATA2 GATA3 GATA6 GATAD2A GBA1 GCFC2 GCLC GDF2 GFI1 GFI1B GFPT1 GFRA2 GHRL GHSR GIGYF2 GIPC1 GJA1 GLG1 GLI2 GLI3 GLIS1 GLIS2 GLIS3 GLMN GMFB
GMFG GMNN GNAQ GPC3 GPD1L GPER1 GPI GPS1 GPS2 GPX1 GRB10 GRB7 GREM1 GRIN2A GRIN2C GSC GSK3A GSK3B GSTP1 GTF2H1 GTF2H3 GTF2H4 GTPBP4 GZF1 GZMA
H1-5 HAND1 HAP1 HAT1 HBE1 HBEGF HBZ HCFC1 HCFC2 HCRT HDAC1 HDAC10 HDAC2 HDAC3 HDAC4 HDAC5 HDAC6 HDAC7 HDAC8 HDAC9 HDGF HDGFL1 HELLS HELT HENMT1
HERPUD1 HES1 HES2 HES3 HES5 HES7 HESX1 HEXIM1 HEXIM2 HEY1 HEY2 HEYL HFE HGF HHATL HHEX HIC1 HIC2 HIF1AN HINFP HIPK2 HIPK3 HIRA HIVEP1 HMBOX1
HMG20A HMG20B HMGA1 HMGA2 HMGB1 HMGB2 HMGCR HMSD HMX1 HNF1B HNRNPA2B1 HNRNPAB HOMEZ HOPX HOXA2 HOXA7 HOXB3 HOXB4 HOXC6 HOXC8 HOXD8 HOXD9 HR HRAS HRG
HSBP1 HSF1 HSF4 HSP90AB1 HSPA8 HSPB1 HUS1 HYAL2 IBTK ID1 ID2 ID3 ID4 IDE IFI16 IFI27 IFI6 IFITM3 IFNA2 IFNG IFNL1 IFT54 IGBP1 IGF1R IGF2BP1
IGF2BP2 IGF2BP3 IGFBP3 IGFBP5 IKZF1 IKZF4 IL10 IL1B IL2 IL24 IL4 IL6 ILF3 ILK IMPACT INCA1 ING4 INHA INHBA INHBB INPP5J INPP5K INPPL1 INS INSM1
INTS1 IQGAP3 IRAK3 IREB2 IRF1 IRF2 IRF2BPL IRF3 IRF7 IRF8 ISG15 ISL1 ITGAV ITGB1BP1 ITGB3 ITGB8 ITIH1 ITIH2 ITIH3 ITIH4 ITIH5 ITIH6 ITM2B JAK3 JARID2
JAZF1 JDP2 JUN JUNB JUND KANK2 KAT2B KAT5 KAT6A KAT6B KAT8 KCNIP3 KCNQ1 KCTD1 KDM1A KDM2B KDM3A KDM4A KDM5A KDM5B KDM5C KHDRBS1 KIRREL1 KIRREL2 KLF10
KLF11 KLF12 KLF15 KLF4 KLF5 KLHL22 KMT2B KMT2D KMT5A KNG1 L3MBTL1 LAG3 LAMTOR5 LANCL2 LATS1 LATS2 LAX1 LCN1 LCOR LDB1 LDLRAD4 LEF1 LEFTY1 LEP LGR4
LHX1 LHX9 LIG3 LILRB1 LIMD1 LIMK1 LIMS1 LMCD1 LMO1 LOXL2 LOXL3 LPIN1 LRP5 LRP6 LRP8 LRPPRC LRRFIP1 LRRK1 LRRK2 LRRTM1 LRRTM2 LXN LYN MACROH2A1 MACROH2A2
MAD1L1 MAD2L1 MAD2L2 MAEL MAF MAF1 MAGEA1 MAGED1 MALSU1 MAP2K5 MAP3K10 MAPK15 MAPK8IP1 MARCHF8 MAS1 MAX MBD1 MBD2 MBD3 MBIP MDFI MDFIC MDM2 MDM4 MECOM
MECP2 MED1 MED25 MEF2A MEF2C MEIS2 MEN1 MEPCE MESP1 MICAL1 MID2 MIF MITF MKKS MKX MLH1 MLIP MLLT1 MLX MLXIPL MMP9 MNAT1 MNT MOSPD1 MPHOSPH8
MRE11 MRTFA MSC MSH2 MSH3 MSH6 MSX1 MSX2 MT3 MTA1 MTA2 MTA3 MTDH MTERF3 MTF2 MTMR2 MUC1 MVP MXD1 MXD3 MXD4 MXI1 MYADM MYB MYBBP1A
MYC MYCBP2 MYF6 MYOCD MYPOP MZF1 N4BP1 N4BP2L2 NAB1 NAB2 NACC1 NACC2 NAIP NANOG NANOS1 NANOS2 NANOS3 NBAS NCBP1 NCBP2 NCK1 NCK2 NCOA2 NCOR1 NCOR2
NDFIP1 NDFIP2 NDUFA13 NEDD4 NEDD4L NEIL1 NELFA NELFB NELFCD NELFE NELL1 NEUROD2 NEUROG3 NF1 NF2 NFATC2 NFATC4 NFE2L3 NFIA NFIC NFIL3 NFIX NFKB1 NFKB2 NFX1
NFXL1 NGF NIBAN1 NIF3L1 NIPBL NKAP NKRF NKX2-1 NKX2-5 NKX3-1 NKX3-2 NKX6-1 NKX6-2 NLE1 NLRC4 NLRP12 NOC2L NOCT NODAL NOG NOL3 NONO NOS2 NOSTRIN NOTCH1
NOTCH2 NPAS1 NPAT NPM1 NPPC NR0B1 NR0B2 NR1D1 NR1D2 NR1H2 NR1H3 NR1H4 NR1I2 NR1I3 NR2C1 NR2E1 NR2E3 NR2F1 NR2F2 NR2F6 NR6A1 NRARP NRG1 NRIP1 NRIP2
NSD1 NSD2 NSD3 NTF3 NTRK3 NUDT16 NUP62 NXN OGA OGT OLFM1 OLIG2 OLIG3 OPHN1 OPRD1 OPRPN OPTN ORC2 OSR1 OSR2 OTUB1 OTUD7B OVOL1 OVOL2 P3H1
PA2G4 PABPC1 PAF1 PAIP2 PAIP2B PAK2 PAPLN PAQR3 PARD3 PARK7 PARP1 PARP10 PARPBP PASK PATL2 PATZ1 PAWR PAX2 PAX3 PAX4 PAX5 PAX6 PAX9 PAXBP1 PBK
PBLD PBXIP1 PC PCGF2 PCGF6 PCID2 PCSK1N PCSK9 PDCD10 PDCD4 PDCD5 PDCL PDCL3 PDE2A PDE4D PDGFB PDPK1 PDS5A PDX1 PEBP1 PELI3 PER1 PER2 PER3 PEX14
PEX2 PF4 PFDN5 PGGT1B PGR PHB1 PHB2 PHF1 PHF12 PHF14 PHF19 PI15 PI16 PI3 PIAS1 PIAS4 PICALM PID1 PIF1 PINK1 PINX1 PIWIL1 PIWIL2 PIWIL3 PIWIL4
PKIA PKIB PKIG PLAG1 PLAT PLAUR PLCB1 PLK1 PLK3 PLPP3 PLRG1 PMEPA1 PML POLQ POLR1A POLR1B POLR1C POLR1D POLR1E POLR1F POLR1G POLR1H POLR2E POLR2F POLR2H
POLR2K POLR2L PON1 POR POT1 POU1F1 POU2F1 POU2F3 POU3F3 POU4F1 POU4F2 PPARA PPARD PPARG PPARGC1B PPEF2 PPID PPM1A PPM1E PPM1F PPP1R13L PPP1R15A PPP1R16B PPP1R1A PPP1R1B
PPP1R1C PPP2CA PPP2R1A PRAME PRAMEF1 PRAMEF15 PRAMEF16 PRAMEF17 PRAMEF2 PRAMEF22 PRAMEF6 PRDM1 PRDM13 PRDM16 PRDM5 PRDM6 PRDM8 PRDX3 PRDX5 PRG3 PRG4 PRICKLE1 PRKAG2 PRKAR1A PRKAR1B
PRKAR2A PRKAR2B PRKCA PRKCD PRKCG PRKCZ PRKDC PRKN PRKRIP1 PRMT2 PRMT3 PRMT5 PRMT6 PRNP PROP1 PROS1 PROX1 PRR5L PRRX1 PSEN1 PSEN2 PSMA1 PSMA2 PSMA3 PSMA4
PSMA5 PSMA6 PSMA7 PSMB1 PSMB10 PSMB2 PSMB3 PSMB4 PSMB5 PSMB6 PSMB7 PSMB8 PSMB9 PSMC1 PSMC2 PSMC3 PSMC4 PSMC5 PSMC6 PSMD1 PSMD10 PSMD11 PSMD12 PSMD13 PSMD14
PSMD2 PSMD3 PSMD4 PSMD5 PSMD6 PSMD7 PSMD8 PSMD9 PSME1 PSME2 PSME3 PSMF1 PSMG2 PSPC1 PTBP1 PTBP2 PTBP3 PTCH1 PTEN PTH PTK6 PTPA PTPN1 PTPN2 PTPN3
PTPN6 PTPRC PTPRJ PTPRK PTRH2 PTTG1 PTX3 PURA PURB PYCARD PYDC1 R3HDML RAB23 RABGEF1 RACK1 RAD17 RAD18 RAF1 RAG1 RAMP3 RARA RARB RARG RASD1 RASD2
RB1 RBBP4 RBBP7 RBBP8 RBFOX2 RBL1 RBM15 RBM15B RBM4 RBM42 RBMX RBPJ RCOR1 RCOR2 RECK RECQL5 REL RELA RELB RENBP REST RFC1 RFFL RFX3 RFX5
RGP1 RGS14 RGS2 RGS3 RGS4 RIC1 RING1 RIOX1 RIOX2 RIPPLY1 RIPPLY3 RITA1 RLIM RNASEH2B RNF128 RNF139 RNF168 RNF169 RNF2 RNF20 RNF34 RNF40 RNF8 RNPS1 ROS1
RPL13A RPS13 RPS14 RPS27A RPS3 RPS6KA1 RPS6KA3 RPS6KA5 RREB1 RRP8 RSF1 RTF1 RUNX1T1 RUNX2 RUNX3 RXRA RYBP S100A1 S100A11 SALL1 SALL2 SALL4 SAMD11 SAMD4A SAMSN1
SAP130 SAP18 SAP30 SAP30BP SAP30L SATB1 SATB2 SBNO2 SCAI SCGB1A1 SCMH1 SCRT1 SCRT2 SCX SECISBP2 SELENOS SEMA4D SENP1 SENP2 SERPINA1 SERPINA10 SERPINA11 SERPINA12 SERPINA3 SERPINA4
SERPINA5 SERPINA6 SERPINA7 SERPINA9 SERPINB1 SERPINB10 SERPINB11 SERPINB12 SERPINB13 SERPINB2 SERPINB3 SERPINB4 SERPINB5 SERPINB6 SERPINB7 SERPINB8 SERPINB9 SERPINC1 SERPIND1 SERPINE1 SERPINE2 SERPINE3 SERPINF1 SERPINF2 SERPING1
SERPINH1 SERPINI1 SERPINI2 SET SETDB1 SETDB2 SF1 SF3B3 SFMBT1 SFMBT2 SFN SFPQ SFRP1 SFRP2 SFRP5 SFSWAP SFTPD SH3BP5 SH3RF1 SHH SHOX2 SHQ1 SIAH2 SIGIRR SIM2
SIN3A SIN3B SIRT1 SIRT2 SIRT4 SIRT5 SIRT7 SIX1 SIX3 SIX4 SIX5 SKI SKIL SKOR1 SKOR2 SLA2 SLC35H1 SLIRP SLIT2 SLIT3 SLPI SMAD2 SMAD3 SMAD4 SMAD6
SMAD7 SMARCA2 SMARCA4 SMARCA5 SMARCC2 SMARCE1 SMC1A SMC3 SMO SMPD1 SMURF2 SMYD1 SMYD2 SMYD3 SNAI1 SNAI2 SNCA SND1 SNTA1 SNW1 SNX12 SNX25 SNX3 SNX6 SOCS1
SOCS2 SOCS3 SOCS4 SOCS5 SOCS6 SOCS7 SORBS3 SORL1 SOX10 SOX11 SOX14 SOX15 SOX17 SOX18 SOX2 SOX3 SOX4 SOX5 SOX6 SOX7 SOX8 SOX9 SP100 SP3 SPDEF
SPEN SPI1 SPINK1 SPINK13 SPINK14 SPINK2 SPINK4 SPINK5 SPINK6 SPINK7 SPINK8 SPINK9 SPINT1 SPINT2 SPINT3 SPINT4 SPOCK1 SPOCK3 SPOPL SPP2 SPRED1 SPRED2 SPRED3 SPRY1 SPRY2
SPRY4 SRC SRCIN1 SREBF1 SREBF2 SRP9 SRSF10 SRSF12 SRSF2 SRSF4 SRSF6 SRSF7 SRSF9 SSPOP SSX1 ST13 STAG2 STAT1 STAT3 STAT6 STC2 STIL STK38 STRAP STRN3
SUDS3 SUFU SUMO1 SUPT4H1 SUPT5H SUPT6H SUV39H1 SUV39H2 SUZ12 SVBP SVIP SYNCRIP TAF1A TAF1B TAF1C TAF1D TAF3 TAF7 TAF9 TAF9B TAGLN3 TAL1 TAOK3 TARBP2 TARDBP
TBK1 TBL1X TBL1XR1 TBL1Y TBP TBPL2 TBX15 TBX18 TBX2 TBX20 TBX22 TBX3 TBX6 TBXT TCEAL1 TCEAL7 TCERG1 TCF21 TCF25 TCF3 TCF7L1 TCF7L2 TCP10L TDG TDP2
TDRD1 TDRD12 TDRD9 TDRKH TERF1 TERF2 TERF2IP TERT TESC TEX14 TFAP2A TFAP2B TFAP2C TFAP4 TFCP2L1 TFDP2 TFEC TFPI TFPI2 TGFB1 TGFB3 TGIF1 THAP7 THBS1 THOC1
THRA THRB THY1 TIA1 TIMELESS TIMP1 TIMP2 TIMP3 TIMP4 TINF2 TIPARP TIPIN TLE1 TLE2 TLE4 TLE5 TLK2 TMBIM6 TMEM59 TMF1 TNF TNFAIP3 TNFAIP8 TNFRSF1A TNFRSF4
TNFSF14 TNFSF4 TNP1 TNRC18 TNRC6A TNRC6B TNRC6C TOB1 TONSL TP53 TP63 TP73 TPR TRAF6 TRAF7 TRAT1 TRIAP1 TRIB1 TRIB2 TRIB3 TRIM11 TRIM13 TRIM14 TRIM21 TRIM22
TRIM24 TRIM27 TRIM28 TRIM29 TRIM31 TRIM32 TRIM33 TRIM37 TRIM39 TRIM40 TRIM62 TRIM71 TRIM8 TRIP12 TRPS1 TSC1 TSC2 TSC22D3 TSC22D4 TSG101 TSHZ3 TSPYL2 TTF1 TTK TWIST1
TWIST2 TXN TXNIP U2AF2 UBA52 UBASH3B UBB UBC UBE2B UBE2C UBE2D1 UBE2D3 UBE2E1 UBE2I UBP1 UBR2 UBR5 UBTF UBXN1 UCHL1 UCHL5 UCN UCN2 UFL1 UHRF1
UIMC1 UMODL1 UPK3B URI1 USP14 USP17L2 USP2 USP3 USP4 USP44 USP47 USP9X UXT VAX1 VAX2 VDR VEGFA VHL VIL1 VLDLR VPS28 VPS72 VTN WAC WAPL
WDTC1 WEE2 WFDC1 WFDC10A WFDC10B WFDC12 WFDC13 WFDC2 WFDC3 WFDC5 WFDC8 WFIKKN1 WFIKKN2 WNK1 WNT1 WNT10B WNT11 WNT4 WNT5A WNT8B WNT9A WT1 WTIP WWC1 WWC2
WWC3 WWP1 WWP2 WWTR1 XCL1 XDH XIAP XPO1 XRCC5 XRCC6 YAF2 YAP1 YBX1 YBX2 YBX3 YEATS2 YLPM1 YWHAB YWHAE YWHAG YWHAQ YY1 ZBED3 ZBED6 ZBTB1
ZBTB14 ZBTB16 ZBTB18 ZBTB20 ZBTB32 ZBTB33 ZBTB38 ZBTB4 ZBTB42 ZBTB7A ZC3H12A ZC3H14 ZC3H8 ZEB1 ZEB2 ZFHX3 ZFP36 ZFP57 ZFP90 ZFPM1 ZFPM2 ZFYVE28 ZGLP1 ZGPAT ZHX1
ZHX2 ZHX3 ZIC2 ZKSCAN3 ZMYND11 ZMYND15 ZMYND8 ZNF12 ZNF136 ZNF148 ZNF157 ZNF174 ZNF189 ZNF202 ZNF205 ZNF207 ZNF217 ZNF219 ZNF224 ZNF24 ZNF253 ZNF254 ZNF256 ZNF263 ZNF268
ZNF274 ZNF281 ZNF282 ZNF345 ZNF350 ZNF366 ZNF382 ZNF423 ZNF425 ZNF431 ZNF488 ZNF496 ZNF503 ZNF536 ZNF540 ZNF593 ZNF639 ZNF675 ZNF703 ZNF746 ZNF8 ZNF85 ZNF91 ZNF93 ZNHIT1
ZP3 ZRANB3 ZSCAN10
